microRNA set: STX3
Species: Homo sapiens
Database: miEAA, NPInter mature

microRNAs (44):
hsa-miR-1206, hsa-miR-1272, hsa-miR-1299, hsa-miR-1305, hsa-miR-1321, hsa-miR-136-3p, hsa-miR-152-3p, hsa-miR-15b-3p, hsa-miR-1915-3p, hsa-miR-199a-3p, hsa-miR-199b-3p, hsa-miR-205-3p, hsa-miR-27b-3p, hsa-miR-3065-3p, hsa-miR-30c-1-3p, hsa-miR-30c-2-3p, hsa-miR-3130-3p, hsa-miR-3133, hsa-miR-3180-3p, hsa-miR-3189-3p, hsa-miR-3192-5p, hsa-miR-335-3p, hsa-miR-4270, hsa-miR-4277, hsa-miR-4314,
hsa-miR-4320, hsa-miR-4458, hsa-miR-4500, hsa-miR-452-3p, hsa-miR-485-3p, hsa-miR-516b-3p, hsa-miR-519a-3p, hsa-miR-519b-3p, hsa-miR-519c-3p, hsa-miR-520a-3p, hsa-miR-525-3p, hsa-miR-588, hsa-miR-622, hsa-miR-623, hsa-miR-651-5p, hsa-miR-660-5p, hsa-miR-759, hsa-miR-875-3p, hsa-miR-98-5p
